# histone H3K14ac reader activity

Organism: Homo sapiens
Source: Gene Ontology annotations
Aspect: molecular function
Evidence codes: IDA direct assay

A histone reader that recognizes a histone H3 acetylated at lysine 14.

Genes annotated directly (5):
- BRD2 (bromodomain containing 2): enables, IDA PMID:18406326
- BRD7 (bromodomain containing 7): enables, IDA PMID:16265664
- DPF2 (double PHD fingers 2): enables, IDA PMID:28533407
- SETDB1 (SET domain bifurcated histone lysine methyltransferase 1): enables, IDA PMID:29234025
- ZMYND8 (zinc finger MYND-type containing 8): enables, IDA PMID:27477906

Identifier: GO:0140015
Parent terms: is a histone H3 reader activity
